# polyadenylation-dependent ncRNA catabolic process

Organism: Dictyostelium discoideum
Source: Gene Ontology annotations
Aspect: biological process
Evidence codes: IBA biological aspect of ancestor

The chemical reactions and pathways resulting in the breakdown of a noncoding RNA (ncRNA) molecule, initiated by the enzymatic addition of a sequence of adenylyl residues (polyadenylation) at the 3' end the target ncRNA.

Genes annotated directly: involved in, IBA (4):
- DDB_G0274847 (hypothetical protein)
- DDB_G0276203 (hypothetical protein)
- DDB_G0277055 (hypothetical protein)
- DDB_G0295737 (PAP/25A-associated domain-containing protein)

Identifier: GO:0043634
Parent terms: is a polyadenylation-dependent RNA catabolic process
